Organism: Canis lupus familiaris
Source: Gene Ontology annotations
Aspect: biological process
Evidence codes: IBA biological aspect of ancestor; IEA electronic annotation; ISS sequence or structural similarity

Genes annotated directly (5):
- CD40LG (CD40 ligand): involved in, ISS; IEA
- IL4 (interleukin 4): involved in, ISS
- LEP (leptin): involved in, IEA; ISS
- TFRC (transferrin receptor): involved in, ISS
- ZP3 (zona pellucida glycoprotein 3): involved in, IEA; ISS

Genes annotated directly: involved in, IEA (20):
- JAK2 (Janus kinase 2)
- IL21 (interleukin 21)
- AIF1 (allograft inflammatory factor 1)
- CD274 (CD274 molecule)
- ZP4 (zona pellucida glycoprotein 4)
- TNFSF4 (TNF superfamily member 4)
- IL6 (interleukin 6)
- CD276 (CD276 molecule)
- PDCD1LG2 (programmed cell death 1 ligand 2)
- PTPRC (protein tyrosine phosphatase receptor type C)
- NCK1 (NCK adaptor protein 1)
- HLA-DMB
- CD80 (CD80 molecule)
- CD86 (CD86 molecule)
- IL12B (interleukin 12B)
- CD6 (CD6 molecule)
- HAVCR2 (hepatitis A virus cellular receptor 2)
- ANXA1 (annexin A1)
- NCK2 (NCK adaptor protein 2)
- IL1B (interleukin 1 beta)

Genes annotated directly: involved in, IBA; IEA (4):
- IL23A (interleukin 23 subunit alpha)
- CD28 (CD28 molecule)
- IL15 (interleukin 15)
- TNFRSF13C (TNF receptor superfamily member 13C)

Further genes annotated to more specific terms (17):
- PYCARD (PYD and CARD domain containing)
- IGFBP2 (insulin like growth factor binding protein 2)
- CCR2 (C-C motif chemokine receptor 2)
- IGF2 (insulin like growth factor 2)
- ICOSLG (inducible T cell costimulator ligand)
- A0A8I3NB07
- IL18 (interleukin 18)
- RASAL3 (RAS protein activator like 3)
- IL2RA (interleukin 2 receptor subunit alpha)
- SLAMF1 (signaling lymphocytic activation molecule family member 1)
- BMI1 (BMI1 proto-oncogene, polycomb ring finger)
- IL12RB1 (interleukin 12 receptor subunit beta 1)
- FADD (Fas associated via death domain)
- PTPN22 (protein tyrosine phosphatase non-receptor type 22)
- IL1A (interleukin 1 alpha)
- HMGB1 (high mobility group box 1)
- TGFBR2 (transforming growth factor beta receptor 2)

GO term: positive regulation of T cell proliferation
Any process that activates or increases the rate or extent of T cell proliferation.
Identifier: GO:0042102
Synonyms: positive regulation of T lymphocyte proliferation; positive regulation of T-lymphocyte proliferation; up regulation of T cell proliferation; up-regulation of T cell proliferation; upregulation of T cell proliferation
Parent terms: is a regulation of T cell proliferation; is a positive regulation of lymphocyte proliferation; is a positive regulation of T cell activation
Regulates: positively regulates T cell proliferation
Child terms with annotated genes: positive regulation of immature T cell proliferation (3); positive regulation of activated T cell proliferation (13); positive regulation of alpha-beta T cell proliferation (6)
